Organism: Danio rerio
Source: Gene Ontology annotations
Aspect: molecular function
Evidence codes: IBA biological aspect of ancestor; IEA electronic annotation

Genes annotated directly (4):
- g6pc1a.1: enables, IEA; IBA
- g6pc1b: enables, IEA
- g6pc1a.2: enables, IEA; IBA
- g6pc3: enables, IEA; IBA

GO term: glucose-6-phosphatase activity
Catalysis of the reaction: D-glucopyranose 6-phosphate + H2O = D-glucose + phosphate. D-glucopyranose is also known as D-glucose 6-phosphate.
Identifier: GO:0004346
Parent terms: is a sugar-terminal-phosphatase activity
